# HOXB4 (homeobox B4)

Organism: Homo sapiens
Source: ChEA3 tissue library, innate immunity
Content: genes co-expressed with the factor in samples of this tissue

Co-expressed genes (300):
GLT1D1, SIGLEC29P, CYB5B, PRAC2, SIGLEC28P, AC005682.6, IFITM5, NKD2, SF3B3, NUP205, MNX1, TRDJ3, ONECUT2, C12orf75, RP11-325P15.1, PBK, CCDC68, TCL1A, TCL1B, GINS1, RPL12P10, TRDC, RP11-551L14.8, SLFN13, SHCBP1,
TIMELESS, LCT, NLRP6, ATAD2, GAS2, ERLEC1P1, SNX18P7, ASPM, TOP2A, CSE1L, NUF2, ZNF705EP, CEP55, NUP160, KPNA2, KIF14, KARS1, KIF2C, CIP2A, RP11-415I12.2, CDCA2, RP11-599J14.2, WNT10B, BAIAP2L1, NUP153,
NCAPG2, AURKA, CDH17, DUSP5P1, TBX20, ADAMTS18, STIL, CDC25A, BNIP3P11, RP11-326C3.4, RFWD3, RP11-22B23.2, DLX1, KIF11, TMPO, RP11-520B13.8, SMARCD1, HOXB3, PDLIM1, TUBA8, ARHGAP42, TRDJ2, UTP20, DNA2, RUMY3,
BUB1, GMNN, TRDJ4, BRI3BP, PARPBP, SLC15A4, VARS1, CCT3, TTK, KNTC1, CCT2, HSP90AB1, SLC7A6, DTL, SERHL2, HEATR1, CENPF, HMMR, RPL6, CHAF1A, MCM4, RPS24P17, RUMY4, ZBED1P1, RP11-540B6.3,
TUBB, NCAPG, TDRD1, NCAPD2, RAD54L, VN1R42P, TICRR, MYBPC2, RP11-38J22.2, MYBL2, BAZ1B, ORC1, TMEM221, CENPN, ARF3, USP10, SIX4, KNL1, DNAJC12, SKA3, POLQ, SEL1L3, PIP5K1A, FAM220CP, AC006130.4,
GTSF1, PRR11, BORA, UBE2T, NEK2, DLGAP5, AMBN, RP11-551L14.7, SPAG5, ABCB10, SIX1, PRC1, C5orf34, TPX2, PGGHG, NUSAP1, DDN, FAM81A, SEPTIN6, HMGA1P8, LBR, UTP4, RAN, MBTPS1, MYBPH,
PGAM5, MELK, SFMBT2, MND1, CDC6, CAND1, PRPF19, CH507-236L23.2, CH507-338C24.2, TFDP1, ARHGAP11A, SRPK1, BRCA1, DHX9, TSSK5P, MKI67, FANCM, TUBA1B, IGLJ1, BUB1B, MCM6, HCAR1, MTFR2, AC108463.2, PKN3,
MCM8, TIGD4, BRIX1, SMC2, SPDL1, PLK4, XRN2, RP11-381E24.1, CCNB1, KCNMB2, ADAR, SGO2, NRDC, CTD-2313N18.7, CCT5, FAM111B, DKK4, NOL11, FANCI, CKS2, ESPL1, TPD52, URB2, SENP1, RUMY2,
NUP155, KIFC1, LTK, CDCA8, ZNRF2P2, ILF2, MBL1P, XRCC5, KIF20B, SNX25P1, RP11-420C9.1, SPDYE12, UBE2C, DEPDC1, EXO1, PUS7, GOLGA8UP, PDCD11, GCSHP5, MPHOSPH9, NCAPD3, AKAP8P1, NELFCD, MGAT3, NBPF13P,
GEMIN5, SUB1, TTF2, MCM7, ZNF107, ANLN, DEK, BSPRY, KIF18A, PAICS, INCENP, ACRV1, VIRMA, WDR64, KLRC4-KLRK1, IRF8, KCNS3, RP11-703I16.3, MDC1, SPATA16, XK, BLM, XPO5, RP11-673C5.1, EPRS1,
LRRC59, TRAV22, RBL1, XRCC6, DSG2, CENPA, HRC, USP1, CENPE, NUP210, RINT1, RRM1, CS, MCM10, POLE, MTPN, IFI16, KHSRPP1, RP11-411B10.8, NUP37, RP11-603J24.9, DNM1L, RAD54B, GNG13, VN1R51P,
SHQ1, WDR75, NAT10, WDHD1, DCLRE1A, FOXM1, KIF15, PRKDC, AHCTF1, PARP1, RACGAP1, LRRIQ4, RPL7, CPNE3, FEN1, DDIAS, UCK2, EEF1A1, LMNB1, HNRNPA1, PRPF8, ANAPC1, DDX18, NLRP2, MNAT1
